Organism: Rattus norvegicus
Source: miEAA, MNDR precursor

microRNAs (61):
- rno-let-7d
- rno-mir-100
- rno-mir-10a
- rno-mir-135a
- rno-mir-136
- rno-mir-137
- rno-mir-139
- rno-mir-141
- rno-mir-142
- rno-mir-144
- rno-mir-146b
- rno-mir-150
- rno-mir-152
- rno-mir-154
- rno-mir-15b
- rno-mir-181c
- rno-mir-186
- rno-mir-187
- rno-mir-192
- rno-mir-199a
- rno-mir-200b
- rno-mir-204
- rno-mir-20b
- rno-mir-21
- rno-mir-210
- rno-mir-214
- rno-mir-222
- rno-mir-223
- rno-mir-23b
- rno-mir-24-1
- rno-mir-25
- rno-mir-291a
- rno-mir-296
- rno-mir-29a
- rno-mir-300
- rno-mir-323
- rno-mir-324
- rno-mir-329
- rno-mir-33
- rno-mir-337
- rno-mir-339
- rno-mir-34b
- rno-mir-34c
- rno-mir-369
- rno-mir-374
- rno-mir-376a
- rno-mir-379
- rno-mir-382
- rno-mir-410
- rno-mir-411
- rno-mir-433
- rno-mir-449a
- rno-mir-451
- rno-mir-488
- rno-mir-500
- rno-mir-541
- rno-mir-652
- rno-mir-674
- rno-mir-675
- rno-mir-708
- rno-mir-92b

microRNA set: Leukomalacia periventricular
